Gene list: ETP1
Species: Saccharomyces cerevisiae
Database: YeastEnrichr library PPI Hubs BioGRID 2018
Set type: interaction partners of the named gene

Genes (54):
- GYL1 (Gyl1p)
- LHS1 (Hsp70 family chaperone LHS1)
- NTR2 (Ntr2p)
- SGM1 (Sgm1p)
- NHP10 (Nhp10p)
- YAP1 (DNA-binding transcription factor YAP1)
- FAR10 (Far10p)
- RNA1 (GTPase-activating protein RNA1)
- FMP32 (Fmp32p)
- ZIP1 (Zip1p)
- YAP6 (Yap6p)
- TSC11 (TORC2 complex subunit TSC11)
- SPC72 (gamma-tubulin complex subunit SPC72)
- SPO14 (phospholipase D)
- DHH1 (DExD/H-box ATP-dependent RNA helicase DHH1)
- KAR3 (Kar3p)
- SSA3 (Hsp70 family ATPase SSA3)
- DID2 (Did2p)
- TUB4 (gamma-tubulin)
- UBI4 (ubiquitin)
- RTG3 (Rtg3p)
- CHM7 (phosphatidic acid-binding protein CHM7)
- NOP53 (Nop53p)
- SPR3 (septin SPR3)
- RCI50 (Rci50p)
- ETP1 (Etp1p)
- ASE1 (Ase1p)
- NNF2 (Nnf2p)
- NST1 (Nst1p)
- NNF1 (MIND complex subunit NNF1)
- EDE1 (Ede1p)
- SRL2 (Srl2p)
- RLF2 (Rlf2p)
- FMP27 (Fmp27p)
- ARR1 (Arr1p)
- DYN1 (dynein heavy chain)
- YHL009W-A (gag protein)
- SEC9 (Sec9p)
- ARE1 (sterol acyltransferase)
- ULP1 (SUMO protease ULP1)
- CCR4 (CCR4-NOT core exoribonuclease subunit CCR4)
- SKA1 (Ska1p)
- SIR4 (chromatin-silencing protein SIR4)
- HDA2 (Hda2p)
- NHA1 (Nha1p)
- ISW1 (chromatin-remodeling ATPase ISW1)
- HSP78 (chaperone ATPase HSP78)
- HEL1 (E3 ubiquitin-protein ligase HEL1)
- MOH1 (Moh1p)
- NIC96 (linker nucleoporin NIC96)
- SKN7 (kinase-regulated stress-responsive transcription factor SKN7)
- SPC25 (kinetochore-associated Ndc80 complex subunit SPC25)
- CAF4 (Caf4p)
- KEL1 (Kel1p)
